Organism: Homo sapiens
Source: DISEASES (Jensen lab), knowledge channel; confidence from 1 to 5

Genes annotated directly (1):
- TNF (tumor necrosis factor): confidence 5, MedlinePlus

Term: autoimmune disease of peripheral nervous system
An autoimmune disease of the nervous system that is the abnormal functioning of the immune system that causes your immune system to produce antibodies or T cells against cells and/or tissues in the peripheral nervous system.
Identifier: DOID:0060033
Parent terms: is a autoimmune disease of the nervous system; is a peripheral nervous system disease
Child terms with annotated genes: Guillain-Barre syndrome (1)
